Organism: Homo sapiens
Source: ChEA3 tissue library, all tissues
Content: genes co-expressed with the factor in samples of this tissue

Co-expressed genes (300):
AVP, RMI2, ZNF837, SRSF9, CCDC102A, N4BP2L1, RP3-395C13.1, IGHJ2P, LRRC70, TMEM160, PLSCR4, HTR6, ZFP36L2, EGFL7, BCKDHB, CAPZA2, NUDT8, SPINK2, C1QTNF4, NME4, ZSCAN1, SCAMP3, RBM42, ATP8B4, FAM30C,
ST8SIA6, ESRRAP2, PDLIM2, MBLAC2, SAC3D1, MACROH2A1, CALML4, TMEM165, MBOAT7, CTD-2544L4.1, SPATA25, DEAF1, C16orf86, RAD17P1, FAM30B, PRSS57, RALY, OCM, P2RX1, CALHM6, KDM8, MCFD2, HOXA7, EIF3M, RP11-309L24.4,
LIG1, LAGE3, MATK, CCDC73, CRHBP, RCSD1, CD34, ISYNA1, CALHM2, IGHJ3, NAALADL1, INKA1, FAM53A, OGFOD2, YWHAEP5, CXXC1, TALDO1, AKR7A2, TRABD, PLVAP, NAB1, RP11-815J4.7, HOXA10, CD74, TEK,
TRIM47, CYTL1, MAN2A1, SAMD13, ARL6IP4, CARD19, MPL, AC004985.12, IBTK, RP13-582O9.6, BST2, GTF3A, PFN1, CAT, QRFP, SRSF11, UBA7, GNA15, MPG, CD164, NAAA, TRADD, DUS3L, BBLN, COMMD7,
NPW, CLEC14A, HHEX, DPP7, PARP12, MAF1, PPP1R35, CTC-512J12.6, UBE2FP3, DUT, SERPINB1, REC8, FGF16, MUS81, HCRTR1, STING1, CMTM8, PFKL, PSMB10, KLF5, RP11-927P21.7, SRSF2, AP000797.2, AC006116.14, FAM91A3P,
DOHH, CCDC22, CLN6, GATA2, CYBRD1, CHST13, LIMD2, ACADS, ZNF852, VAMP5, GMFG, RP11-407P18.1, HERC3, GAPT, TSC22D1, AP5Z1, TUBGCP6, CCR9, CRYGD, PYCARD, SSBP4, SCAND1, PNRC1, WFDC1, YBX3,
RP11-488L18.6, CLDN5, PIAS4, GSTK1, COMMD5, B3GNT9, LTB4R2, KRT18P41, PTGDR2, CTD-3092A11.1, NENF, DERL3, RAD17, IGFBP7, RP11-598D12.4, FCHO1, SIGLEC22P, LEMD2, HOXA9, RASAL3, CYB5R3, PPP1R14D, ARF5, TMEM131, THAP7,
CYBA, CCDC85B, FBXL15, MACROD1, AIF1, ST3GAL4, SLC38A10, LSM7, SLBP, AMT, MZT2B, RP11-1415C14.3, COA5, LMO2, SIPA1, TBC1D3E, IGHJ1, TSPAN32, ERG, RP4-809F4.1, RPL29P23, MTHFD1, LKAAEAR1, SERINC4, RNF130,
EIPR1, ORAI3, PECAM1, HEBP2, LRPAP1, SRP9P1, POLR3GL, MRPS2, CGREF1, AC098831.4, MPP7, TRPC2, NDUFB4P11, LGALS9, RP11-162P23.2, CLDN15, RP11-834C11.7, ARHGDIB, FAAH, GPC5, CBFA2T3, CCM2, HLA-DOA, ATP5F1D, RP11-488L18.3,
CEBPB, SIGLEC15, RNF220, PRRT3, HACE1, CLEC11A, RP11-15K19.2, SCRN2, GPR150, ZNRF2P1, RNPS1, AMY1A, AC138645.1, TMEM109, DPH1, ALKBH6, ULK3, AC010970.2, FAM216A, STIM2, WDR18, ZNF717, HYI, TSTD1, POLD1,
NDUFAF8, FLYWCH2, FLT3, AGPAT2, OR2A9P, SCARF1, HTR2B, ACVR1, CPXM1, PTPRCAP, GJD3, SUMO3, PPP5C, AMY1B, HDHD3, AC004556.1, C1orf21, SPG21, VAMP8, TMC6, IDH2, SLC7A5P1, ABO, AC006033.22, MTG1,
SYTL1, KIT, SSH3, RPL34P1, NFE2, CHRM3, ABHD14B, EPDR1, BIN1, HSD17B8, CDHR5, ECH1, CTU1, ITM2C, TIE1, MYO1A, B3GNT8, RP11-798K23.5, ABHD14A, XXBAC-B444P24.10, GPR146, NDUFV1, THEM6, IFRD2, GAK

Transcription factor: NKX2-3 (NK2 homeobox 3)
